Organism: Caenorhabditis elegans
Source: Alliance of Genome Resources disease annotations
Evidence codes: IEA electronic annotation

Associated genes (125):
- chil-24 (GH18 domain-containing protein): marker via orthology, IEA based on CHI3L1 (Hsa)
- rnt-1 (Runt-related transcription factor rnt-1): implicated via orthology, IEA based on RUNX3 (Hsa)
- chil-13 (GH18 domain-containing protein): marker via orthology, IEA based on CHI3L1 (Hsa)
- mec-7 (Tubulin beta-1 chain): implicated via orthology, IEA based on TUB2 (Sce)
- hda-2 (Putative histone deacetylase 2): marker via orthology, IEA based on HDAC3 (Hsa)
- rig-5 (Ig-like domain-containing protein): implicated via orthology, IEA based on OPCML (Hsa)
- yap-1 (Yes-associated protein homolog 1): implicated via orthology, IEA based on YAP1 (Hsa), yki (Dme)
- pole-1 (DNA polymerase epsilon catalytic subunit): implicated via orthology, IEA based on POL2 (Sce)
- ugt-41 (glucuronosyltransferase): implicated via orthology, IEA based on UGT1A1 (Hsa)
- chil-2 (GH18 domain-containing protein): marker via orthology, IEA based on CHI3L1 (Hsa)
- chil-11 (GH18 domain-containing protein): marker via orthology, IEA based on CHI3L1 (Hsa)
- srp-7 (Serpin domain-containing protein): marker via orthology, IEA based on Serpinc1 (Rno)
- srp-6 (Serpin domain-containing protein): marker via orthology, IEA based on Serpinc1 (Rno)
- mre-11 (Double-strand break repair protein mre-11): implicated via orthology, IEA based on MRE11 (Sce)
- ugt-40 (glucuronosyltransferase): implicated via orthology, IEA based on UGT1A1 (Hsa)
- hum-8 (Myosin motor domain-containing protein): implicated via orthology, IEA based on MYO6 (Hsa)
- let-23 (Receptor tyrosine-protein kinase let-23;receptor protein-tyrosine kinase): implicated via orthology, IEA based on ERBB2 (Hsa)
- ddr-2 (Discoidin domain-containing receptor tyrosine kinase B): marker via orthology, IEA based on DDR1 (Hsa)
- ugt-52 (glucuronosyltransferase): implicated via orthology, IEA based on UGT1A1 (Hsa)
- cbs-1 (Cystathionine beta-synthase cbs-1): implicated via orthology, IEA based on CYS4 (Sce)
- rme-2 (EGF-like domain-containing protein): marker via orthology, IEA based on EGF (Hsa)
- pat-2 (Integrin alpha pat-2): implicated via orthology, IEA based on ITGA8 (Hsa)
- eef-1A.2 (Elongation factor 1-alpha): implicated via orthology, IEA based on EEF1A2 (Hsa)
- air-2 (Aurora/IPL1-related protein kinase 2): implicated via orthology, IEA based on AURKA (Hsa)
- Y45G12C.3 (GST N-terminal domain-containing protein): implicated via orthology, IEA based on GSTP1 (Hsa)
- srp-2 (Serpin domain-containing protein): marker via orthology, IEA based on Serpinc1 (Rno)
- eef-1A.1 (Elongation factor 1-alpha): implicated via orthology, IEA based on EEF1A2 (Hsa)
- F11E6.8 (Protein kinase domain-containing protein;Serine-threonine/tyrosine-protein kinase catalytic domain-containing protein): marker via orthology, IEA based on MET (Hsa)
- spe-15 (Myosin VI cargo binding domain-containing protein;Myosin motor domain-containing protein): implicated via orthology, IEA based on MYO6 (Hsa)
- unc-112 (Protein unc-112): marker via orthology, IEA based on Fermt3 (Rno)
- pat-4 (Integrin-linked protein kinase homolog pat-4): marker via orthology, IEA based on ILK (Hsa)
- ugt-61 (UDP-glucuronosyltransferase): implicated via orthology, IEA based on UGT1A1 (Hsa)
- nasp-1 (Protein NASP homolog 1): marker via orthology, IEA based on NASP (Hsa)
- par-5 (14-3-3 domain-containing protein;14-3-3-like protein 1): marker via orthology, IEA based on SFN (Hsa)
- rsf-1 (Ras association domain-containing protein 1 homolog): implicated via orthology, IEA based on RASSF1 (Hsa)
- hif-1 (Hypoxia-inducible factor 1;PAS domain-containing protein): marker via orthology, IEA based on HIF1A (Hsa)
- gst-41 (glutathione transferase): implicated via orthology, IEA based on GSTP1 (Hsa)
- rad-51 (DNA repair protein RAD51 homolog): implicated via orthology, IEA based on RAD51 (Hsa)
- pgp-9 (P-GlycoProtein related): marker via orthology, IEA based on ABCB1 (Hsa)
- pgp-2 (ABC-type xenobiotic transporter): marker via orthology, IEA based on ABCB1 (Hsa)
- chil-23 (GH18 domain-containing protein): marker via orthology, IEA based on CHI3L1 (Hsa)
- msh-6 (DNA mismatch repair protein): implicated via orthology, IEA based on MSH6 (Sce)
- ZK154.4 (uncharacterized protein): marker via orthology, IEA based on EBAG9 (Hsa)
- chil-18 (GH18 domain-containing protein): marker via orthology, IEA based on CHI3L1 (Hsa)
- pgp-6 (P-GlycoProtein related): marker via orthology, IEA based on ABCB1 (Hsa)
- F40A3.3 (Phosphatidylethanolamine-binding protein;Phosphatidylethanolamine-binding protein homolog F40A3.3): marker via orthology, IEA based on PEBP1 (Hsa)
- brd-1 (BRCA1-associated RING domain protein 1): implicated via orthology, IEA based on BARD1 (Hsa)
- cri-2 (Putative metalloproteinase inhibitor tag-225): marker via orthology, IEA based on TIMP1 (Hsa)
- pgp-3 (Multidrug resistance protein pgp-3): marker via orthology, IEA based on ABCB1 (Hsa)
- ercc-1 (ERCC1-like central domain-containing protein): marker via orthology, IEA based on ERCC1 (Hsa)
- srp-8 (Serpin domain-containing protein): marker via orthology, IEA based on Serpinc1 (Rno)
- F21G4.1 (Solute carrier organic anion transporter family member): marker via orthology, IEA based on SLCO1B3 (Hsa)
- akt-2 (Serine/threonine-protein kinase akt-2): implicated via orthology, IEA based on AKT1 (Hsa)
- pgp-4 (P-GlycoProtein related): marker via orthology, IEA based on ABCB1 (Hsa)
- pgp-7 (P-GlycoProtein related): marker via orthology, IEA based on ABCB1 (Hsa)
- gst-10 (Glutathione S-transferase P 10;glutathione transferase): implicated via orthology, IEA based on GSTP1 (Hsa)
- sma-2 (Dwarfin sma-2;MH2 domain-containing protein): implicated via orthology, IEA based on SMAD2 (Hsa)
- chil-8 (GH18 domain-containing protein): marker via orthology, IEA based on CHI3L1 (Hsa)
- tsp-6 (Tetraspanin): marker via orthology, IEA based on CD9 (Hsa)
- daf-18 (Phosphatidylinositol 3,4,5-trisphosphate 3-phosphatase and dual-specificity protein phosphatase daf-18): implicated via orthology, IEA based on PTEN (Hsa)
- ubc-9 (SUMO-conjugating enzyme UBC9): marker via orthology, IEA based on UBE2I (Hsa)
- pgp-14 (P-glycoprotein 14): marker via orthology, IEA based on ABCB1 (Hsa)
- tsp-5 (Tetraspanin): marker via orthology, IEA based on CD82 (Hsa)
- sta-1 (Signal transducer and activator of transcription 1): implicated via orthology, IEA based on STAT3 (Hsa)
- dys-1 (Dystrophin;Dystrophin-1): marker via orthology, IEA based on UTRN (Hsa)
- ben-1 (Tubulin beta chain): implicated via orthology, IEA based on TUB2 (Sce)
- tsp-8 (Tetraspanin): marker via orthology, IEA based on CD82 (Hsa)
- pgp-8 (P-GlycoProtein related): marker via orthology, IEA based on ABCB1 (Hsa)
- sod-3 (Superoxide dismutase): implicated via orthology, IEA based on SOD2 (Hsa)
- akt-1 (Serine/threonine-protein kinase akt-1): implicated via orthology, IEA based on AKT1 (Hsa)
- ugt-42 (glucuronosyltransferase): implicated via orthology, IEA based on UGT1A1 (Hsa)
- cyp-29A4 (Cytochrome P450): implicated via orthology, IEA based on CYP19A1 (Hsa)
- zmp-5 (Peptidase metallopeptidase domain-containing protein): marker via orthology, IEA based on MMP8 (Hsa) | implicated via orthology, IEA based on MMP1 (Hsa)
- gst-25 (Glutathione S-transferase): implicated via orthology, IEA based on GSTP1 (Hsa)
- F56A4.4 (GST N-terminal domain-containing protein): implicated via orthology, IEA based on GSTP1 (Hsa)
- gst-1 (Glutathione S-transferase P): implicated via orthology, IEA based on GSTP1 (Hsa)
- cbs-2 (Putative cystathionine beta-synthase cbs-2): implicated via orthology, IEA based on CYS4 (Sce)
- try-1 (Peptidase S1 domain-containing protein): marker via orthology, IEA based on PRSS8 (Hsa)
- hmg-11 (HMG): implicated via orthology, IEA based on HMGA2 (Hsa)
- chil-17 (GH18 domain-containing protein): marker via orthology, IEA based on CHI3L1 (Hsa)
- pkc-2 (Protein kinase C;Protein kinase C-like 2): implicated via orthology, IEA based on PRKCA (Hsa)
- pdr-1 (E3 ubiquitin-protein ligase parkin;RBR-type E3 ubiquitin transferase;Ubiquitin-like domain-containing protein): implicated via orthology, IEA based on PRKN (Hsa)
- sod-2 (Superoxide dismutase): implicated via orthology, IEA based on SOD2 (Hsa)
- tag-290 (BPTI/Kunitz inhibitor domain-containing protein): marker via orthology, IEA based on SPINT1 (Hsa)
- chil-15 (GH18 domain-containing protein): marker via orthology, IEA based on CHI3L1 (Hsa)
- wrk-1 (Ig-like domain-containing protein): implicated via orthology, IEA based on OPCML (Hsa)
- Y32F6B.1 (Solute carrier organic anion transporter family member): marker via orthology, IEA based on SLCO1B3 (Hsa)
- ets-4 (Transcription factor ets-4): marker via orthology, IEA based on SPDEF (Hsa)
- ugt-37 (glucuronosyltransferase): implicated via orthology, IEA based on UGT1A1 (Hsa)
- C25G4.2 (Esterase C25G4.2): marker via orthology, IEA based on OVCA2 (Hsa)
- apr-1 (Adenomatous polyposis coli protein;Adenomatous polyposis coli protein-related protein 1): implicated via orthology, IEA based on Apc (Mmu)
- nex-2 (Annexin): marker via orthology, IEA based on ANXA7 (Hsa)
- msh-2 (DNA mismatch repair proteins mutS family domain-containing protein): implicated via orthology, IEA based on MSH2 (Sce)
- hmp-2 (Armadillo/beta-catenin-like repeat protein;Beta-catenin-like protein hmp-2): implicated via orthology, IEA based on CTNNB1 (Hsa), Ctnnb1 (Mmu), JUP (Hsa)
- tsg-101 (Tumor susceptibility gene 101 protein): marker via orthology, IEA based on TSG101 (Hsa)
- gst-23 (Glutathione S-transferase): implicated via orthology, IEA based on GSTP1 (Hsa)
- pms-2 (Mismatch repair endonuclease PMS2): implicated via orthology, IEA based on PMS2 (Hsa)
- pop-1 (Protein pop-1): implicated via orthology, IEA based on LEF1 (Hsa)
- piit-1 (BPTI/Kunitz inhibitor domain-containing protein): marker via orthology, IEA based on SPINT1 (Hsa)
- exo-3 (DNA-(apurinic or apyrimidinic site) endonuclease;exodeoxyribonuclease III): implicated via orthology, IEA based on APEX1 (Hsa)
- ugt-62 (UDP-glucuronosyltransferase): implicated via orthology, IEA based on UGT1A1 (Hsa)
- tbb-1 (Tubulin beta chain): implicated via orthology, IEA based on TUB2 (Sce)
- pgp-12 (P-GlycoProtein related): marker via orthology, IEA based on ABCB1 (Hsa)
- F56A4.3 (GST N-terminal domain-containing protein): implicated via orthology, IEA based on GSTP1 (Hsa)
- mel-32 (Serine hydroxymethyltransferase): marker via orthology, IEA based on SHMT1 (Hsa)
- ndk-1 (Nucleoside diphosphate kinase): marker via orthology, IEA based on NME1 (Hsa); IEA based on NME1 (Hsa), NME2 (Hsa)
- crt-1 (Calreticulin): marker via orthology, IEA based on CALR (Hsa)
- pgp-1 (Multidrug resistance protein pgp-1): marker via orthology, IEA based on ABCB1 (Hsa)
- tbx-2 (T-box protein 2): marker via orthology, IEA based on TBX3 (Hsa)
- sma-4 (Dwarfin sma-4;MH2 domain-containing protein): implicated via orthology, IEA based on SMAD4 (Hsa)
- R02F2.1 (Cyclin-like domain-containing protein): implicated via orthology, IEA based on CCNG1 (Hsa)
- mlt-11 (Papilin): marker via orthology, IEA based on SPINT1 (Hsa)
- cht-1 (putative endochitinase): marker via orthology, IEA based on CHI3L1 (Hsa)
- tbb-2 (Tubulin beta-2 chain): implicated via orthology, IEA based on TUB2 (Sce)
- pgp-5 (P-GlycoProtein related): marker via orthology, IEA based on ABCB1 (Hsa)
- ugt-39 (glucuronosyltransferase): implicated via orthology, IEA based on UGT1A1 (Hsa)
- ced-2 (Cell death abnormality protein 2;SH3 domain-containing protein): marker via orthology, IEA based on CRKL (Hsa)
- nasp-2 (Tetratricopeptide SHNi-TPR domain-containing protein): marker via orthology, IEA based on NASP (Hsa)
- brc-1: implicated via orthology, IEA based on BRCA1 (Hsa)
- ftt-2 (14-3-3 domain-containing protein;14-3-3-like protein 2): marker via orthology, IEA based on SFN (Hsa)
- age-1 (Phosphatidylinositol 3-kinase age-1): implicated via orthology, IEA based on PIK3CA (Hsa), Pik3ca (Mmu)
- tbb-4 (Tubulin beta-4 chain): implicated via orthology, IEA based on TUB2 (Sce)
- T15B7.1 (Fibrinogen C-terminal domain-containing protein): marker via orthology, IEA based on ANGPT1 (Hsa)
- let-756 (Protein let-756): marker via orthology, IEA based on FGF1 (Hsa), FGF2 (Hsa); IEA based on FGF7 (Hsa)
- tcab-1 (WD_REPEATS_REGION domain-containing protein): implicated via orthology, IEA based on WRAP53 (Hsa) | marker via orthology, IEA based on WRAP53 (Hsa)

Further genes annotated to more specific terms (55):
- fubl-1 (K Homology domain-containing protein)
- cyb-1 (G2/mitotic-specific cyclin-B1)
- unc-104 (Kinesin-like protein unc-104)
- sgk-1 (Serine/threonine-protein kinase sgk-1)
- agt-1 (Methylated-DNA--protein-cysteine methyltransferase)
- zmp-6 (Peptidase metallopeptidase domain-containing protein)
- cav-2 (Caveolin-2)
- cas-1 (Adenylyl cyclase-associated protein;C-CAP/cofactor C-like domain-containing protein)
- cyp-44A1 (putative cytochrome P450 CYP44)
- cas-2 (C-CAP/cofactor C-like domain-containing protein)
- par-4 (Serine/threonine-protein kinase par-4)
- cyd-1 (G1/S-specific cyclin-D)
- swsn-9 (Bromo domain-containing protein)
- ncam-1 (NCAM (neural cell adhesion molecule) homolog)
- lip-1 (Dual specificity protein phosphatase lip-1)
- Y57G11A.5 (RRM domain-containing protein)
- dbl-1 (Protein dbl-1)
- rfs-1 (RAD51-like protein 1)
- fubl-2 (K Homology domain-containing protein)
- pak-1 (Serine/threonine-protein kinase pak-1)
- fshr-1 (G-protein coupled receptors family 1 profile domain-containing protein)
- egl-15 (Myoblast growth factor receptor egl-15;receptor protein-tyrosine kinase)
- ost-1 (Kazal-like domain-containing protein;SPARC)
- cyb-2.1 (G2/mitotic-specific cyclin-B)
- rho-1 (Ras-like GTP-binding protein rhoA)
- plk-2 (Serine/threonine-protein kinase plk-2)
- tig-2 (TGF-beta family profile domain-containing protein)
- let-526 (ARID domain-containing protein)
- fubl-3 (K Homology domain-containing protein)
- pkc-3 (Protein kinase C-like 3)
- lad-2 (Ig-like domain-containing protein;Neuroglian)
- ceh-33 (Homeobox protein ceh-33)
- plk-1 (Serine/threonine-protein kinase plk-1)
- sem-4 (Spalt-like protein sem-4)
- F59F5.3 (Protein kinase domain-containing protein)
- cyb-2.2 (Cyclin N-terminal domain-containing protein)
- mkk-4 (MAP kinase kinase mkk-4)
- let-60 (Ras protein let-60)
- plk-3 (Serine/threonine-protein kinase plk-3)
- kin-32 (Inactive tyrosine-protein kinase kin-32)
- xpd-1 (General transcription and DNA repair factor IIH helicase subunit XPD)
- ceh-34 (Homeobox protein ceh-34)
- mek-2 (Dual specificity mitogen-activated protein kinase kinase mek-2)
- rsp-6 (putative splicing factor, arginine/serine-rich 6)
- picd-1 (Pry-1 Interacting and CABIN1 Domain containing)
- sek-1 (Dual specificity mitogen-activated protein kinase kinase sek-1)
- cav-1 (Caveolin;Caveolin-1)
- ced-3 (Cell death protein 3 subunit p17)
- F30F8.9 (Letm1 RBD domain-containing protein)
- aspm-1 (Calponin-homology (CH) domain-containing protein)
- sek-6 (mitogen-activated protein kinase kinase)
- fubl-4 (K Homology domain-containing protein)
- cye-1 (G1/S-specific cyclin-E)
- pes-1 (Forkhead box protein pes-1)
- svh-5 (ETS domain-containing protein;Ets-domain protein)

Disease: ovarian cancer
A female reproductive organ cancer that is located in the ovary.
Identifier: DOID:2394
Synonyms: cancer of ovary; malignant ovarian tumor; malignant tumour of ovary; ovarian cancers; ovary cancer; ovary cancers
Parent terms: is a female reproductive organ cancer; is a endocrine gland cancer; is a Ovarian Neoplasms
Child terms with annotated genes: ovary epithelial cancer (64); ovarian germ cell cancer (1); granulosa cell tumor (7); dysgerminoma (2); hereditary breast ovarian cancer syndrome (2)
